# 4831440E17Rik

Organism: Mus musculus
Source: miEAA, NPInter mature

microRNAs (12):
mmu-miR-374b-3p mmu-miR-674-3p mmu-miR-181a-5p mmu-miR-1931 mmu-miR-495-3p mmu-miR-1192 mmu-miR-144-3p mmu-miR-7a-1-3p mmu-miR-181c-5p mmu-miR-1894-3p mmu-miR-541-5p mmu-miR-153-3p
